PD182103
Homo sapiens, Probes & Drugs

Targets (7):
- AMPC: biochemical pActivity 5.44
- CA1 (carbonic anhydrase 1): biochemical pActivity 4.93
- CA2 (carbonic anhydrase 2): biochemical pActivity 5.16
- FTL (ferritin light chain): biochemical pActivity 4.6
- NCE103: biochemical pActivity 4.8
- SUBC: biochemical pActivity 4.64
- TSHR (thyroid stimulating hormone receptor): biochemical pActivity 5.2
